Disease: Malattia Leventinese
Species: Homo sapiens
Database: DisGeNET, all sources
UMLS: C1852020
Class: Disease or Syndrome

Score 0.3 or more (3):
EFEMP1 CFH CFI

Score below 0.1, mostly text-mined (4):
ECM1 PLXNA2 TIMP3 EFEMP2
